microRNA: rno-miR-3473
Species: Rattus norvegicus
Database: miRDB v6.0
Method: targets predicted by MirTarget, scored from 50 to 100; a score above 80 is most likely real

Predicted targets, score 80 to 90 (14):
Atg12, Caprin1, Snrpb, Akap13, Slc32a1, Ppm1b, Morc3, Gng2, Tmem150b, Sspn, Gnpda2, Pgd, Atp6v0c, H1f0

Predicted targets, score 90 to 100 (7):
- Strbp (spermatid perinuclear RNA binding protein)
- Slc4a1 (solute carrier family 4 member 1 (Diego blood group))
- Taf9b (TATA-box binding protein associated factor 9b)
- Dnajc27 (DnaJ heat shock protein family (Hsp40) member C27)
- Slc6a8 (solute carrier family 6 member 8)
- Patl1 (PAT1 homolog 1, processing body mRNA decay factor)
- Ift70b (intraflagellar transport 70B)
